# PD129052

Organism: Homo sapiens
Source: Probes & Drugs

Targets (4):
- PDK1 (pyruvate dehydrogenase kinase 1): biochemical pActivity 6.85
- PDK2 (pyruvate dehydrogenase kinase 2): biochemical pActivity 6.85
- PDK3 (pyruvate dehydrogenase kinase 3): biochemical pActivity 6.85
- PDK4 (pyruvate dehydrogenase kinase 4): biochemical pActivity 6.85
